# Renal TK-10 BTO:0004283 P003203

Organism: Homo sapiens
Source: Enrichr library ProteomicsDB 2020
Set type: proteins with high abundance in a cell line or tissue by mass spectrometry
Resource: https://www.proteomicsdb.org/

Genes (265):
AAAS, ACAD10, ACAD9, ACADVL, ACP1, ADAT1, AGTRAP, AHDC1, AKR1A1, AKR1B1, ALDH3B1, ANP32A, ANP32B, ANTXR2, ANXA2, ANXA4, AP1S3, APMAP, ARF6, ARFRP1, ARHGAP39, ARL4C, ARMC10, ARPC4, ARPC5L,
ASPDH, ATIC, AUH, BARD1, BCOR, BET1, BTD, BTF3L4, C15orf40, C8orf82, C9orf43, CA2, CANX, CAPN2, CARS2, CASZ1, CAV2, CBFA2T2, CCDC127, CCDC88C, CCP110, CD44, CDH2, CDKN2C, CDO1,
CEP164, CES2, CHST14, CISD3, CLDN1, CLDN4, CMTM7, CNPY2, COASY, COL14A1, COL4A1, COL4A2, COX5A, COXFA4L3, CPAP, CPNE1, CRAT, CRYZ, CSPP1, CYB5A, CYB5B, CYCS, CYP4F22, DARS2, DCBLD2,
DCD, DHRSX, DPP4, DTYMK, DUSP23, EGFR, EHHADH, EIF5A, EMP3, ENO1, EPC1, ESYT1, EVI5, EXOC7, FAAH, FAAP100, FAM91A1, FASTKD2, FBXO11, FBXO21, FCER1G, FER, FIS1, FKBP10, FLG2,
FLNC, FRMD8, GAA, GALNT12, GATC, GGT1, GHDC, GLS, GLUD1, GTF2IRD1, HAPLN1, HIBADH, HINT2, HKDC1, HSDL2, HSPD1, HYI, IARS2, IL18R1, IQGAP1, ITGA3, ITGAV, ITGB1, ITM2B, ITM2C,
ITPA, KATNB1, KDELR1, KDM6A, KRT1, KRT10, KRT2, KRT9, LACTB2, LAMB1, LAMTOR1, LARP6, LATS1, LGALS1, LIN7C, LIN9, LMTK2, LRPPRC, LYST, MAN2A1, MANSC1, MCCC2, ME2, MGST1, MIMS2,
MLX, MPV17, MSH5, MT-CO2, MXRA7, NARS1, NCEH1, NDEL1, NEB, NENF, NME2, NME3, NPEPL1, NR2F2, NUDCD1, NUDT5, NUP155, OCIAD2, P3H2, P4HA2, P4HB, PARK7, PCNA, PDCD6, PDZD11,
PECR, PFN1, PGM1, PGRMC2, PHF12, PHF21A, PIGT, PIK3C2G, PIN1, PITPNM1, PKM, PLP2, PLXNA2, PLXNB2, POLE4, POLI, PON2, PPIA, PRDX1, PRDX5, PRKDC, PROX1, PTPRF, PUS10, PXMP2,
PXMP4, RAB14, RAB2A, RAB39A, RAB40C, RABAC1, RASA1, REST, RGL2, RO60, RPTOR, RTN4, S100A10, SBF2, SCCPDH, SCP2, SDHAF2, SEC11A, SENP6, SIK2, SIRPA, SLC25A13, SLC25A24, SLC25A3, SNX14,
SNX3, SOD1, SOD2, SREBF2, SRI, SSBP1, SSR4, STARD13, STAT1, TAGLN2, TBC1D8B, TBX3, TDRD3, TGM2, THAP2, TIMCC, TKT, TMEM14C, TMEM222, TMEM223, TNRC18, TNRC6C, TPCN1, TRAPPC6A, TRERF1,
TRIM47, TTC21B, TTN, TUSC2, TXNDC12, TXNRD1, UGT1A6, USP40, VAMP3, VDAC1, WASL, WDR81, XRCC6, ZBTB2, ZBTB25
